Organism: Drosophila melanogaster
Source: FlyBase gene groups

Members (4):
- Ance-2 (Ance-2)
- Ance-3 (Ance-3)
- Ance-4 (Ance-4)
- Ance-5 (Ance-5)

Gene group: Angiotensin-converting pseudoenzymes (ACE-PSEU)
Identifier: FBgg0001390
Parent terms: subgroup of Angiotensin-converting enzyme-like (ACE); subgroup of Metallo-type non-peptidase homologs (M-NPH)
